# Minor Salivary Gland - Plasma cells (cell type enriched in tissue)

Organism: Homo sapiens
Source: Human Protein Atlas

Genes (260):
ADGRG5, AKR1D1, ASCL1, BFSP2, BLK, BMP6, BTLA, BTN1A1, CCR2, CD27, CD79A, CFAP54, CIBAR2, CPNE5, CR2, CRYBA4, CYTIP, DCC, DERL3, DPEP1, EAF2, ENSG00000278263, ENSG00000281179, FCRL2, FCRL5,
FCRLA, GBA3, GLCCI1, GLDC, GPR15, HLA-DOB, HSH2D, ICAM3, IGHA1, IGHA2, IGHD, IGHD2-15, IGHD2-2, IGHD2-21, IGHD3-10, IGHD3-16, IGHD3-22, IGHD3-3, IGHD3-9, IGHD4-17, IGHD5-12, IGHD6-19, IGHE, IGHG2, IGHG3,
IGHJ1, IGHJ2, IGHJ3, IGHJ4, IGHJ5, IGHJ6, IGHM, IGHV1-18, IGHV1-2, IGHV1-24, IGHV1-3, IGHV1-45, IGHV1-46, IGHV1-58, IGHV1-69, IGHV1-69-2, IGHV1-69D, IGHV1OR15-1, IGHV1OR15-9, IGHV1OR21-1, IGHV2-26, IGHV2-5, IGHV2-70, IGHV2-70D, IGHV2OR16-5,
IGHV3-11, IGHV3-13, IGHV3-15, IGHV3-16, IGHV3-20, IGHV3-21, IGHV3-23, IGHV3-30, IGHV3-33, IGHV3-35, IGHV3-38, IGHV3-43, IGHV3-48, IGHV3-49, IGHV3-53, IGHV3-64, IGHV3-64D, IGHV3-66, IGHV3-7, IGHV3-72, IGHV3-73, IGHV3-74, IGHV3OR15-7, IGHV3OR16-10, IGHV3OR16-12,
IGHV3OR16-13, IGHV3OR16-17, IGHV3OR16-8, IGHV3OR16-9, IGHV4-28, IGHV4-30-2, IGHV4-34, IGHV4-39, IGHV4-4, IGHV4-59, IGHV4-61, IGHV4OR15-8, IGHV5-10-1, IGHV5-51, IGHV6-1, IGHV7-4-1, IGHV7-81, IGHV8-51-1, IGKC, IGKJ1, IGKJ2, IGKJ3, IGKJ4, IGKJ5, IGKV1-12,
IGKV1-16, IGKV1-17, IGKV1-27, IGKV1-33, IGKV1-37, IGKV1-39, IGKV1-5, IGKV1-6, IGKV1-8, IGKV1-9, IGKV1D-12, IGKV1D-13, IGKV1D-16, IGKV1D-17, IGKV1D-33, IGKV1D-37, IGKV1D-39, IGKV1D-42, IGKV1D-43, IGKV1D-8, IGKV1OR2-108, IGKV2-24, IGKV2-28, IGKV2-30, IGKV2-40,
IGKV2D-24, IGKV2D-26, IGKV2D-28, IGKV2D-29, IGKV2D-30, IGKV2D-40, IGKV3-11, IGKV3-15, IGKV3-20, IGKV3-7, IGKV3D-11, IGKV3D-15, IGKV3D-20, IGKV3D-7, IGKV3OR2-268, IGKV4-1, IGKV5-2, IGKV6-21, IGKV6D-21, IGKV6D-41, IGLC1, IGLC2, IGLC3, IGLC7, IGLJ1,
IGLJ2, IGLJ3, IGLJ5, IGLJ6, IGLJ7, IGLL1, IGLV1-36, IGLV1-40, IGLV1-44, IGLV1-47, IGLV1-50, IGLV1-51, IGLV10-54, IGLV11-55, IGLV2-11, IGLV2-14, IGLV2-18, IGLV2-23, IGLV2-33, IGLV2-8, IGLV3-1, IGLV3-10, IGLV3-12, IGLV3-16, IGLV3-19,
IGLV3-21, IGLV3-22, IGLV3-25, IGLV3-27, IGLV3-32, IGLV3-9, IGLV4-3, IGLV4-60, IGLV4-69, IGLV5-37, IGLV5-45, IGLV5-48, IGLV5-52, IGLV6-57, IGLV7-43, IGLV7-46, IGLV8-61, IGLV9-49, IL2RG, IL5RA, IRF4, JCHAIN, KCNA3, KLHL6, LAX1,
LY9, MC4R, MEI1, MIXL1, MZB1, NLRP11, NLRP14, NUGGC, P2RX1, P2RX5, PDK1, PGLYRP2, PIM2, PLA2G2D, PNOC, POU2AF1, SERTM2, SLAMF7, SLC17A9, SPAG4, SSTR3, STAP1, TAS1R3, TMEM156, TNFRSF13B,
TNFRSF17, TNFRSF18, TNFRSF4, TREML2, TSHR, TXNDC5, UGT2B17, VPREB1, ZBP1, ZNF215
